# thyroid hormone resistance, generalized, autosomal recessive

Organism: Homo sapiens
Source: GenCC gene-disease validity submissions

Genes (1):
- THRB (thyroid hormone receptor beta): limited (autosomal recessive, Labcorp Genetics (formerly Invitae)) PMID:1991834 PMID:8157732

Identifier: MONDO:0010131
